metanephric nephron tubule development
Mus musculus, Gene Ontology annotations

The progression of a metanephric nephron tubule over time, from its initial formation to the mature structure. A metanephric nephron tubule is an epithelial tube that is part of the metanephric nephron, the functional part of the metanephros.

Identifier: GO:0072234
Parent terms: is a nephron tubule development; is a metanephric tubule development; is a metanephric nephron epithelium development
Child terms with annotated genes: metanephric ascending thin limb development (4); metanephric distal convoluted tubule development (5); metanephric proximal convoluted tubule development (2); metanephric proximal straight tubule development (1); metanephric thick ascending limb development (2); metanephric distal tubule development (7); metanephric loop of Henle development (6); metanephric proximal tubule development (5); metanephric nephron tubule morphogenesis (8); metanephric connecting tubule development (1)
Aspect: biological process
Evidence codes: IMP mutant phenotype

Genes annotated directly (2):
- Osr1 (odd-skipped related transcription factor 1): involved in, IMP PMID:18835385
- Pax8 (paired box 8): involved in, IMP PMID:17314325

Further genes annotated to more specific terms (16):
- Acat1 (acetyl-Coenzyme A acetyltransferase 1)
- Aqp1 (aquaporin 1)
- Calb1 (calbindin 1)
- Hes1 (hes family bHLH transcription factor 1)
- Hes5 (hes family bHLH transcription factor 5)
- Lgr4 (leucine-rich repeat-containing G protein-coupled receptor 4)
- Pax2 (paired box 2)
- Pkd1 (polycystin 1, transient receptor potential channel interacting)
- Pkd2 (polycystin 2, transient receptor potential cation channel)
- Pou3f3 (POU domain, class 3, transcription factor 3)
- Slc22a1 (solute carrier family 22 (organic cation transporter), member 1)
- Slc22a6 (solute carrier family 22 (organic anion transporter), member 6)
- Sox8 (SRY (sex determining region Y)-box 8)
- Sox9 (SRY (sex determining region Y)-box 9)
- Umod (uromodulin)
- Wnt7b (WNT family member 7B)
